Organism: Homo sapiens
Source: MSigDB 2026.2.Hs, GO molecular function

Members (6):
GABRA2 GABRA3 GABRA4 GABRA6 GABRG2 TSPO

Gene set: GOMF_BENZODIAZEPINE_RECEPTOR_ACTIVITY
benzodiazepine receptor activity
Exact source: GO:0008503
